# KLF9 (KLF transcription factor 9) (part 2 of 4)

Organism: Homo sapiens
Source: TFLink, small- and large-scale evidence

Targets, continued:
EEF1E1, EEF1E1-BLOC1S5, EEF1G, EEF2, EEF2K, EEF2KMT, EEFSEC, EEIG1, EEIG2, EEPD1, EFCAB10, EFCAB11, EFCAB12, EFCAB13, EFCAB14, EFCAB5, EFCAB6, EFCAB7, EFCC1, EFEMP2, EFHB, EFHC1, EFHC2, EFHD1, EFHD2,
EFL1, EFNA1, EFNA2, EFNA3, EFNA4, EFNA5, EFNB1, EFNB2, EFNB3, EFR3A, EFR3B, EFS, EFTUD2, EGFLAM, EGFR, EGLN2, EGLN3, EGR1, EGR2, EGR3, EHBP1, EHBP1L1, EHD1, EHD2, EHD3,
EHD4, EHHADH, EHMT1, EHMT2, EI24, EID1, EID2, EID2B, EIF1, EIF1AD, EIF1AX, EIF1AY, EIF1B, EIF2A, EIF2AK1, EIF2AK2, EIF2AK3, EIF2AK4, EIF2B1, EIF2B2, EIF2B3, EIF2B4, EIF2B5, EIF2D, EIF2S1,
EIF2S2, EIF2S3, EIF3A, EIF3B, EIF3D, EIF3E, EIF3F, EIF3G, EIF3H, EIF3I, EIF3J, EIF3K, EIF3L, EIF3M, EIF4A1, EIF4A2, EIF4A3, EIF4B, EIF4E, EIF4E1B, EIF4E2, EIF4E3, EIF4EBP1, EIF4EBP2, EIF4EBP3,
EIF4ENIF1, EIF4G1, EIF4G2, EIF4G3, EIF4H, EIF5, EIF5A, EIF5A2, EIF5B, EIF6, EIPR1, ELAC1, ELAC2, ELAPOR1, ELAPOR2, ELAVL1, ELAVL2, ELAVL3, ELAVL4, ELF1, ELF2, ELF3, ELF4, ELFN2, ELK1,
ELK3, ELK4, ELL, ELL2, ELL3, ELMO2, ELMO3, ELMOD1, ELMOD2, ELMOD3, ELN, ELOA, ELOB, ELOC, ELOF1, ELOVL1, ELOVL2, ELOVL3, ELOVL4, ELOVL5, ELOVL6, ELOVL7, ELP1, ELP2, ELP3,
ELP4, ELP5, ELP6, EMB, EMC1, EMC10, EMC2, EMC3, EMC4, EMC6, EMC7, EMC8, EMC9, EMD, EME1, EME2, EMG1, EMID1, EMILIN1, EMILIN2, EML1, EML2, EML3, EML4, EML5,
EML6, EMP1, EMP2, EMP3, EMSY, EMX2, EN1, EN2, ENAH, ENC1, ENDOD1, ENDOG, ENDOV, ENG, ENGASE, ENHO, ENKD1, ENKUR, ENO1, ENO3, ENOPH1, ENOSF1, ENOX1, ENOX2, ENPP1,
ENPP2, ENPP3, ENSA, ENTPD2, ENTPD4, ENTPD5, ENTPD6, ENTPD7, ENTPD8, ENTR1, ENTREP3, ENY2, EOGT, EOLA1, EOLA2, EP300, EP400, EP400P1, EPAS1, EPB41, EPB41L1, EPB41L2, EPB41L4A, EPB41L4B, EPB41L5,
EPC1, EPC2, EPCAM, EPCIP, EPG5, EPHA1, EPHA10, EPHA2, EPHA3, EPHA4, EPHA5, EPHA7, EPHB1, EPHB2, EPHB3, EPHB4, EPHB6, EPHX1, EPHX2, EPHX3, EPM2A, EPM2AIP1, EPN1, EPN2, EPN3,
EPOR, EPPK1, EPRS1, EPS15, EPS15L1, EPS8, EPS8L1, EPS8L2, EPS8L3, ERAL1, ERAP1, ERBB2, ERBB3, ERBB4, ERBIN, ERC1, ERC2, ERCC1, ERCC2, ERCC3, ERCC4, ERCC5, ERCC6, ERCC6L, ERCC6L2,
ERCC8, ERF, ERFE, ERG28, ERGIC1, ERGIC2, ERGIC3, ERH, ERI1, ERI2, ERICH1, ERICH3, ERICH4, ERICH6, ERLEC1, ERLIN1, ERLIN2, ERMAP, ERMARD, ERMN, ERMP1, ERN1, ERO1A, ERO1B, ERP29,
ERP44, ERRFI1, ERV3-1, ERVK3-1, ESAM, ESCO1, ESCO2, ESD, ESF1, ESPL1, ESPN, ESPNL, ESR1, ESR2, ESRP1, ESRP2, ESRRA, ESS2, ESYT1, ESYT2, ESYT3, ETAA1, ETF1, ETFA, ETFB,
ETFBKMT, ETFDH, ETFRF1, ETHE1, ETNK1, ETNK2, ETS1, ETS2, ETV1, ETV2, ETV3, ETV4, ETV5, ETV6, ETV7, EVA1C, EVC, EVC2, EVI5, EVI5L, EVL, EVPL, EVPLL, EWSR1, EXD1,
EXD2, EXD3, EXO1, EXO5, EXOC1, EXOC2, EXOC3, EXOC3L1, EXOC3L4, EXOC4, EXOC5, EXOC6, EXOC6B, EXOC7, EXOC8, EXOG, EXOSC1, EXOSC10, EXOSC2, EXOSC3, EXOSC4, EXOSC5, EXOSC6, EXOSC7, EXOSC8,
EXOSC9, EXPH5, EXT1, EXT2, EXTL2, EXTL3, EYA2, EYA3, EYA4, EZH1, EZH2, EZR, F10, F11R, F12, F2R, F2RL1, F3, F8, FA2H, FAABTP, FAAH, FAAP100, FAAP20, FAAP24,
FABP1, FABP3, FABP5, FABP7, FADD, FADS1, FADS2, FADS3, FAF1, FAF2, FAH, FAHD1, FAHD2A, FAIM2, FAM107B, FAM110A, FAM110B, FAM110C, FAM110D, FAM111A, FAM111B, FAM114A1, FAM114A2, FAM117A, FAM117B,
FAM120A, FAM120A2P, FAM120AOS, FAM120B, FAM120C, FAM124A, FAM131A, FAM131B, FAM131C, FAM133A, FAM133B, FAM135A, FAM135B, FAM13A, FAM13B, FAM13C, FAM149A, FAM149B1, FAM151B, FAM156A, FAM161A, FAM161B, FAM162A, FAM167A, FAM168A,
FAM168B, FAM169A, FAM171A1, FAM171A2, FAM171B, FAM174B, FAM174C, FAM177A1, FAM178B, FAM180B, FAM181A, FAM181B, FAM184B, FAM185A, FAM186A, FAM187A, FAM193A, FAM193B, FAM199X, FAM204A, FAM20A, FAM20B, FAM20C, FAM216A, FAM217B,
FAM219A, FAM219B, FAM220A, FAM221A, FAM221B, FAM222A, FAM222B, FAM227A, FAM227B, FAM228B, FAM229B, FAM234A, FAM237A, FAM241A, FAM241B, FAM24B, FAM32A, FAM3A, FAM3C, FAM43A, FAM47E, FAM50A, FAM53A, FAM53B, FAM53C,
FAM76A, FAM76B, FAM78A, FAM78B, FAM81A, FAM86B1, FAM86C1P, FAM89A, FAM89B, FAM8A1, FAM91A1, FAM9C, FAN1, FANCA, FANCB, FANCC, FANCD2, FANCE, FANCG, FANCI, FANCL, FANCM, FANK1, FAR1, FAR2,
FARP1, FARP2, FARS2, FARSA, FARSB, FAS, FASN, FASTK, FASTKD1, FASTKD2, FASTKD3, FASTKD4, FASTKD5, FAT1, FAT3, FAT4, FAU, FAXC, FAXDC2, FBF1, FBH1, FBL, FBLIM1, FBLL1, FBLN1,
FBLN2, FBLN5, FBLN7, FBN2, FBN3, FBP1, FBRS, FBRSL1, FBXL12, FBXL13, FBXL14, FBXL15, FBXL16, FBXL17, FBXL18, FBXL19, FBXL2, FBXL20, FBXL3, FBXL4, FBXL5, FBXL6, FBXL8, FBXL9P, FBXO10,
FBXO11, FBXO15, FBXO16, FBXO17, FBXO2, FBXO21, FBXO22, FBXO24, FBXO25, FBXO27, FBXO28, FBXO3, FBXO30, FBXO31, FBXO32, FBXO33, FBXO34, FBXO36, FBXO38, FBXO4, FBXO41, FBXO42, FBXO43, FBXO45, FBXO46,
FBXO48, FBXO5, FBXO6, FBXO7, FBXO9, FBXW11, FBXW2, FBXW4, FBXW5, FBXW7, FBXW8, FBXW9, FCF1, FCGR2A, FCGRT, FCHO1, FCHO2, FCHSD1, FCHSD2, FCSK, FDFT1, FDX1, FDX2, FDXACB1, FDXR,
FECH, FEM1A, FEM1B, FEM1C, FEN1, FER, FERMT1, FERMT2, FERMT3, FERRY3, FEZ1, FEZ2, FEZF1, FGA, FGD1, FGD3, FGD4, FGD6, FGF1, FGF11, FGF12, FGF17, FGF18, FGF2, FGF22,
FGF8, FGF9, FGFBP3, FGFR1, FGFR1OP2, FGFR2, FGFR3, FGFR4, FGFRL1, FGGY, FGL1, FH, FHAD1, FHDC1, FHIP1A, FHIP1B, FHIP2A, FHIP2B, FHIT, FHL1, FHL3, FHOD1, FHOD3, FIBCD1, FIBP,
FICD, FIG4, FIGN, FIGNL1, FIGNL2, FIMP1, FIP1L1, FIRRM, FIS1, FITM2, FIZ1, FJX1, FKBP10, FKBP14, FKBP15, FKBP1A, FKBP1B, FKBP2, FKBP3, FKBP4, FKBP5, FKBP7, FKBP9, FKBPL, FKRP,
FKTN, FLAD1, FLCN, FLII, FLNA, FLNB, FLNC, FLOT1, FLOT2, FLRT1, FLRT3, FLT3, FLT3LG, FLVCR1, FLVCR2, FLYWCH1, FLYWCH2, FMC1, FMN1, FMN2, FMNL1, FMNL2, FMNL3, FMO4, FMO5,
FMR1, FN1, FN3K, FN3KRP, FNBP1, FNBP1L, FNBP4, FNDC10, FNDC11, FNDC3A, FNDC3B, FNDC4, FNDC5, FNDC8, FNIP1, FNIP2, FNTA, FNTB, FOCAD, FOLR1, FOLR3, FOS, FOSB, FOSL1, FOSL2,
FOXA1, FOXA2, FOXA3, FOXC1, FOXC2, FOXD1, FOXD3, FOXF2, FOXG1, FOXH1, FOXI3, FOXJ1, FOXJ2, FOXJ3, FOXK1, FOXK2, FOXL1, FOXM1, FOXN2, FOXN3, FOXN4, FOXO1, FOXO3, FOXO4, FOXO6,
FOXP1, FOXP2, FOXP4, FOXQ1, FOXRED1, FOXRED2, FOXS1, FPGS, FPGT, FRA10AC1, FRAS1, FRAT1, FRAT2, FREM1, FREM2, FRG1, FRMD3, FRMD4A, FRMD5, FRMD6, FRMD8, FRMPD1, FRRS1, FRS2, FRS3,
FRY, FRYL, FRZB, FSAF1, FSBP, FSCN1, FSD1, FSD1L, FSIP1, FST, FSTL1, FSTL3, FSTL5, FTCD, FTCDNL1, FTH1, FTL, FTO, FTSJ1, FTSJ3, FUBP1, FUBP3, FUCA1, FUCA2, FUNDC1,
FUNDC2, FUS, FUT1, FUT4, FUT5, FUT6, FUT7, FUT8, FUT9, FUZ, FXN, FXR1, FXR2, FXYD2, FXYD3, FXYD5, FXYD6, FXYD7, FYB2, FYCO1, FYN, FYRD1, FYTTD1, FZD1, FZD2,
FZD3, FZD4, FZD5, FZD7, FZD8, FZD9, FZR1, G0S2, G2E3, G3BP1, G3BP2, G6PC3, G6PD, GAA, GAB1, GAB2, GAB3, GABARAP, GABARAPL1, GABARAPL2, GABBR1, GABBR2, GABPA, GABPB1, GABPB2,
GABRD, GABRQ, GAD1, GAD2, GADD45A, GADD45B, GADD45G, GADD45GIP1, GAK, GAL3ST1, GAL3ST2, GAL3ST3, GAL3ST4, GALC, GALE, GALK1, GALK2, GALM, GALNS, GALNT1, GALNT10, GALNT11, GALNT12, GALNT14, GALNT18,
GALNT2, GALNT4, GALNT6, GALNT7, GALNT8, GALNT9, GALR2, GALT, GAMT, GAN, GANAB, GANC, GAP43, GAPDH, GAR1, GAREM1, GAREM2, GARIN5A, GARNL3, GARRE1, GARS1, GART, GAS1, GAS2, GAS2L1,
GAS2L3, GAS6, GAS7, GAST, GATA2, GATA3, GATA4, GATA6, GATAD1, GATAD2A, GATAD2B, GATB, GATC, GATD1, GATD3B, GATM, GBA1, GBA2, GBF1, GBGT1, GBX1, GBX2, GCA, GCAT, GCC1,
GCC2, GCDH, GCFC2, GCH1, GCHFR, GCK, GCKR, GCLC, GCLM, GCN1, GCNT1, GCNT4, GCSH, GDAP1, GDAP2, GDE1, GDF1, GDF11, GDF15, GDF5, GDF9, GDI1, GDI2, GDNF, GDPD1,
GDPD2, GDPD3, GDPD4, GDPD5, GDPGP1, GEM, GEMIN2, GEMIN4, GEMIN5, GEMIN6, GEMIN7, GEMIN8, GEN1, GET1, GET3, GET4, GFAP, GFER, GFI1, GFI1B, GFM1, GFM2, GFOD1, GFOD2, GFPT1,
GFPT2, GFRA1, GFUS, GFY, GGA1, GGA2, GGA3, GGACT, GGCT, GGCX, GGH, GGN, GGNBP2, GGPS1, GGT5, GGT7, GHDC, GHITM, GHR, GHRL, GHSR, GID4, GID8, GIGYF1, GIGYF2,
GIMAP2, GIN1, GINM1, GINS1, GINS2, GINS3, GINS4, GIPC1, GIPC2, GIPR, GIT1, GIT2, GJA1, GJA3, GJA4, GJB2, GJC1, GJD3, GK, GK5, GKAP1, GLA, GLB1, GLB1L, GLB1L2,
GLCCI1, GLCE, GLDC, GLE1, GLG1, GLI1, GLI2, GLI3, GLI4, GLIPR1L1, GLIPR1L2, GLIPR2, GLIS1, GLIS2, GLIS3, GLMN, GLMP, GLOD4, GLP1R, GLRA1, GLRX, GLRX2, GLRX3, GLRX5, GLS,
GLS2, GLT8D1, GLT8D2, GLTP, GLUD1, GLUL, GLYCTK, GLYR1, GM2A, GMCL1, GMDS, GMEB1, GMEB2, GMFB, GMFG, GMIP, GMNN, GMPPA, GMPPB, GMPR, GMPR2, GMPS, GNA11, GNA12, GNA13,
GNAI1, GNAI2, GNAI3, GNAL, GNAO1, GNAQ, GNAS, GNAT2, GNAZ, GNB1, GNB1L, GNB2, GNB4, GNB5, GNE, GNG10, GNG11, GNG12, GNG13, GNG2, GNG3, GNG4, GNG5, GNG7, GNG8,
GNL1, GNL2, GNL3, GNL3L, GNMT, GNPAT, GNPDA1, GNPDA2, GNPNAT1, GNPTAB, GNPTG, GNS, GOLGA1, GOLGA2, GOLGA3, GOLGA4, GOLGA5, GOLGA6L7, GOLGA6L9, GOLGA7, GOLGA7B, GOLGA8A, GOLGA8B, GOLGB1, GOLIM4,
GOLM2, GOLPH3, GOLPH3L, GOLT1A, GOLT1B, GON4L, GON7, GOPC, GORAB, GORASP1, GORASP2, GOSR1, GOSR2, GOT1, GOT2, GPA33, GPAA1, GPALPP1, GPAM, GPANK1, GPAT3, GPAT4, GPATCH1, GPATCH11, GPATCH2,
GPATCH2L, GPATCH3, GPATCH4, GPATCH8, GPBAR1, GPBP1, GPBP1L1, GPC1, GPC2, GPC3, GPC4, GPC5, GPC6, GPCPD1, GPD1, GPD1L, GPD2, GPER1, GPHA2, GPHN, GPHRA, GPHRB, GPI, GPIHBP1, GPKOW,
GPLD1, GPM6A, GPM6B, GPN1, GPN2, GPN3, GPNMB, GPR107, GPR108, GPR12, GPR135, GPR137, GPR137B, GPR137C, GPR139, GPR143, GPR146, GPR148, GPR153, GPR155, GPR156, GPR157, GPR158, GPR160, GPR161,
GPR162, GPR17, GPR173, GPR174, GPR176, GPR180, GPR19, GPR20, GPR21, GPR3, GPR35, GPR37, GPR37L1, GPR39, GPR4, GPR6, GPR63, GPR68, GPR78, GPRASP1, GPRASP2, GPRC5A, GPRC5B, GPRC5C, GPRIN1,
GPRIN3, GPS1, GPS2, GPSM1, GPSM3, GPT, GPT2, GPX1, GPX3, GPX4, GPX7, GRAMD1A, GRAMD1C, GRAMD2B, GRAMD4, GRB10, GRB14, GRB2, GRB7, GREB1, GREP1, GRHL1, GRHL3, GRHPR, GRIA2,
GRIA3, GRID1, GRID2IP, GRIFIN, GRIK1, GRIK3, GRIK4, GRIK5, GRIN1, GRIN2B, GRIN2D, GRINA, GRIP1, GRIP2, GRIPAP1, GRK1, GRK2, GRK3, GRK4, GRK5, GRK6, GRM1, GRM2, GRM3, GRM4,
GRM8, GRN, GRPEL1, GRPEL2, GRSF1, GRTP1, GRWD1, GSAP, GSC, GSDMA, GSDMD, GSE1, GSG1L, GSK3A, GSK3B, GSKIP, GSN, GSPT1, GSPT2, GSR, GSS, GSTA4, GSTCD, GSTK1, GSTM2,
GSTM3, GSTM4, GSTP1, GSTZ1, GSX1, GTF2A1, GTF2A2, GTF2B, GTF2E1, GTF2E2, GTF2F1, GTF2F2, GTF2H1, GTF2H2C, GTF2H3, GTF2H4, GTF2H5, GTF2I, GTF2IRD1, GTF3A, GTF3C1, GTF3C2, GTF3C3, GTF3C4, GTF3C5,
GTF3C6, GTPBP1, GTPBP10, GTPBP2, GTPBP3, GTPBP4, GTPBP6, GTPBP8, GTSE1, GTSF1L, GUCA2A, GUCD1, GUCY1A2, GUF1, GUK1, GULP1, GUSB, GVQW3, GXYLT1, GXYLT2, GYG1, GYG2, GYS1, GZF1, GZMM,
H1-0, H1-10, H1-2, H1-3, H1-4, H1-5, H2AC11, H2AC12, H2AC18, H2AC20, H2AC21, H2AC25, H2AC4, H2AC6, H2AC7, H2AX, H2AZ1, H2AZ2, H2BC11, H2BC12, H2BC13, H2BC15, H2BC17, H2BC18, H2BC21,
H2BC26, H2BC4, H2BC5, H2BC9, H2BK1, H3-3A, H3C1, H3C15, H4C1, H6PD, HAAO, HABP4, HACD1, HACD2, HACD3, HACE1, HACL1, HACL2, HADH, HADHA, HADHB, HAGH, HAGHL, HAL, HAND1,
HAP1, HAPLN2, HAPLN3, HAPLN4, HAPSTR1, HARBI1, HARS1, HARS2, HAS2, HAS3, HASPIN, HAT1, HAUS1, HAUS2, HAUS3, HAUS4, HAUS5, HAUS6, HAUS7, HAUS8, HAVCR2, HAX1, HBEGF, HBM, HBP1,
HBS1L, HCCS, HCFC1, HCFC1R1, HCFC2, HCN2, HCN3, HCRTR1, HCST, HDAC1, HDAC10, HDAC11, HDAC2, HDAC3, HDAC4, HDAC5, HDAC6, HDAC7, HDAC8, HDAC9, HDDC3, HDGF, HDGFL2, HDGFL3, HDHD2,
HDHD3, HDHD5, HDIP1, HDLBP, HDX, HEATR1, HEATR3, HEATR4, HEATR5A, HEATR5B, HEATR6, HEBP1, HEBP2, HECA, HECTD1, HECTD2, HECTD3, HECTD4, HEG1, HELB, HELQ, HELZ, HELZ2, HEMK1, HEMK2,
HERC1, HERC3, HERC4, HERC5, HERPUD1, HERPUD2, HES1, HES2, HES3, HES4, HES6, HES7, HESX1, HEXA, HEXB, HEXD, HEXIM1, HEXIM2, HEY1, HEY2, HGH1, HGS, HGSNAT, HHATL, HHEX,
HHIP, HIBADH, HIBCH, HIC1, HIC2, HID1, HIF1A, HIF1AN, HIF3A, HIGD1A, HIGD2A, HIGD2B, HIKESHI, HILPDA, HINFP, HINT1, HINT2, HINT3, HIP1, HIP1R, HIPK1, HIPK2, HIPK3, HIRA, HIRIP3,
HIVEP1, HIVEP2, HIVEP3, HJURP, HJV, HK1, HK2, HLA-DMA, HLA-F, HLCS, HLF, HLTF, HLX, HM13, HMBOX1, HMBS, HMCES, HMG20A, HMG20B, HMGA1, HMGA2, HMGB1, HMGB2, HMGB3, HMGCL,
HMGCLL1, HMGCS1, HMGN1, HMGN2, HMGN3, HMGN4, HMGN5, HMGXB3, HMGXB4, HMMR, HMOX1, HMOX2, HMSD, HNF4A, HNF4G, HNMT, HNRNPA0, HNRNPA1, HNRNPA2B1, HNRNPA3, HNRNPAB, HNRNPC, HNRNPD, HNRNPDL, HNRNPF,
HNRNPH2, HNRNPH3, HNRNPK, HNRNPL, HNRNPLL, HNRNPM, HNRNPR, HNRNPU, HNRNPUL1, HNRNPUL2, HNRNPUL2-BSCL2, HOATZ, HOGA1, HOMER1, HOMER2, HOMER3, HOMEZ, HOOK2, HOOK3, HORMAD2, HOXA1, HOXA13, HOXA4, HOXA5, HOXA6,
HOXB13, HOXB5, HOXC10, HOXC13, HOXC5, HOXD1, HOXD10, HOXD11, HOXD12, HP1BP3, HPCA, HPCAL1, HPCAL4, HPDL, HPF1, HPN, HPRT1, HPS1, HPS3, HPS4, HPS5, HPS6, HPSE, HR, HRAS,
HRCT1, HRH1, HRH2, HRH3, HRK, HROB, HS1BP3, HS2ST1, HS3ST2, HS3ST3A1, HS3ST3B1, HS6ST1, HSBP1, HSBP1L1, HSCB, HSD11B1L, HSD11B2, HSD17B1, HSD17B10, HSD17B11, HSD17B12, HSD17B3, HSD17B4, HSD17B6, HSD17B7,
HSD17B8, HSD3B7, HSDL1, HSDL2, HSF1, HSF2, HSF2BP, HSF4, HSH2D, HSP90AA1, HSP90AB1, HSP90B1, HSPA12A, HSPA12B, HSPA13, HSPA14, HSPA1A, HSPA1B, HSPA1L, HSPA2, HSPA4, HSPA4L, HSPA5, HSPA6, HSPA8,
HSPA9, HSPB1, HSPB2, HSPB2-C11orf52, HSPB6, HSPB7, HSPB9, HSPBAP1, HSPBP1, HSPD1, HSPE1, HSPE1-MOB4, HSPG2, HSPH1, HTATIP2, HTATSF1, HTD2, HTR1A, HTR1D, HTR3A, HTR5A, HTR6, HTR7, HTRA1, HTRA2,
HTT, HUNK, HUS1, HUWE1, HVCN1, HYAL1, HYAL2, HYAL3, HYCC1, HYCC2, HYI, HYKK, HYOU1, HYPK, IARS1, IARS2, IBA57, IBTK, ICA1, ICA1L, ICAM1, ICAM2, ICAM3, ICAM5, ICE1,
ICE2, ICMT, ID1, ID2, ID3, ID4, IDE, IDH1, IDH2, IDH3A, IDH3B, IDH3G, IDI1, IDNK, IDS, IDUA, IER2, IER3, IER3IP1, IER5, IER5L, IFFO1, IFFO2, IFI16, IFI27L2,
IFI30, IFI35, IFI44, IFI6, IFIH1, IFIT1, IFIT5, IFITM10, IFNAR1, IFNAR2, IFNGR1, IFNGR2, IFNL1, IFRD1, IFRD2, IFT122, IFT140, IFT172, IFT20, IFT22, IFT25, IFT27, IFT38, IFT43, IFT46,
IFT52, IFT54, IFT56, IFT57, IFT70A, IFT70B, IFT74, IFT80, IFT81, IFT88, IFTAP, IGBP1, IGDCC3, IGDCC4, IGF1R, IGF2, IGF2BP1, IGF2BP2, IGF2BP3, IGF2R, IGFBP1, IGFBP3, IGFBP4, IGFBP5, IGFBP6,
IGFBP7, IGFL4, IGFLR1, IGFN1, IGHMBP2, IGKV6D-41, IGLON5, IGLV1-47, IGLV3-12, IGSF11, IGSF3, IGSF8, IGSF9, IGSF9B, IK, IKBIP, IKBKB, IKBKG, IKZF3, IKZF4, IKZF5, IL10, IL10RA, IL10RB, IL11,
IL11RA, IL12A, IL12B, IL12RB1, IL13RA1, IL15RA, IL17C, IL17D, IL17RA, IL17RB, IL17RC, IL17RD, IL17REL, IL19, IL1A, IL1R1, IL1RAP, IL21R, IL22RA1, IL23A, IL27RA, IL32, IL34, IL4I1, IL4R,
IL5, IL5RA, IL6, IL6ST, IL7, ILDR2, ILF2, ILF3, ILK, ILKAP, ILRUN, IMMP1L, IMMP2L, IMMT, IMP3, IMP4, IMPA1, IMPA2, IMPACT, IMPDH1, IMPDH2, INA, INAFM1, INAFM2, INAVA,
INCA1, INCENP, INF2, ING1, ING2, ING3, ING4, ING5, INHA, INHBB, INHBE, INIP, INKA1, INKA2, INMT-MINDY4, INO80, INO80B, INO80B-WBP1, INO80C, INO80E, INPP1, INPP4A, INPP4B, INPP5A, INPP5B,
INPP5D, INPP5E, INPP5F, INPP5K, INPPL1, INSIG1, INSIG2, INSM1, INSM2, INSR, INSRR, INSYN1, INSYN2A, INTS1, INTS10, INTS11, INTS12, INTS13, INTS14, INTS15, INTS2, INTS3, INTS4, INTS5, INTS6,
INTS6L, INTS7, INTS8, INTS9, INTU, INVS, IP6K1, IP6K2, IP6K3, IPMK, IPO11, IPO13, IPO4, IPO5, IPO7, IPO8, IPO9, IPPK, IQANK1, IQCB1, IQCC, IQCE, IQCH, IQCK, IQCN,
IQGAP1, IQGAP2, IQGAP3, IQSEC1, IQSEC2, IQUB, IRAK1, IRAK1BP1, IRAK2, IRAK4, IREB2, IRF1, IRF2, IRF2BP1, IRF2BP2, IRF2BPL, IRF3, IRF5, IRF6, IRF7, IRF9, IRGQ, IRS1, IRS2, IRS4,
IRX1, IRX3, IRX5, ISCA1, ISCA2, ISCU, ISG15, ISG20, ISG20L2, ISL2, ISLR, ISLR2, ISM2, ISOC1, IST1, ISY1, ISYNA1, ITCH, ITFG1, ITFG2, ITGA1, ITGA11, ITGA2, ITGA2B, ITGA3,
ITGA6, ITGA7, ITGA9, ITGAE, ITGAV, ITGAX, ITGB1, ITGB1BP1, ITGB2, ITGB3, ITGB3BP, ITGB4, ITGB5, ITGB7, ITGB8, ITIH5, ITK, ITM2B, ITM2C, ITPA, ITPK1, ITPKA, ITPKB, ITPKC, ITPR1,
ITPR2, ITPRID2, ITPRIP, ITPRIPL1, ITPRIPL2, ITSN1, ITSN2, IVD, IVNS1ABP, IWS1, IZUMO1, IZUMO4, JADE1, JADE2, JADE3, JAG1, JAG2, JAGN1, JAK1, JAK2, JAKMIP1, JAKMIP2, JAM2, JAM3, JAML,
JARID2, JAZF1, JCAD, JDP2, JKAMP, JMJD1C, JMJD4, JMJD6, JMJD7, JMJD8, JMY, JOSD1, JOSD2, JPH1, JPH2, JPH4, JPT1, JPT2, JRK, JRKL, JSRP1, JTB, JUN, JUNB, JUND,
JUP, KANK1, KANK2, KANK3, KANK4, KANSL1, KANSL1L, KANSL2, KANSL3, KANTR, KARS1, KAT14, KAT2A, KAT2B, KAT5, KAT6A, KAT6B, KAT7, KAT8, KATNA1, KATNAL1, KATNAL2, KATNB1, KATNBL1, KATNIP,
KAZALD1, KBTBD11, KBTBD2, KBTBD3, KBTBD4, KBTBD7, KBTBD8, KCMF1, KCNA2, KCNA3, KCNA4, KCNA6, KCNAB2, KCNAB3, KCNB1, KCNB2, KCNC1, KCNC3, KCNC4, KCND2, KCND3, KCNE3, KCNE4, KCNE5, KCNF1,
KCNG1, KCNG3, KCNH2, KCNH3, KCNH4, KCNH6, KCNH7, KCNH8, KCNIP2, KCNIP3, KCNJ1, KCNJ10, KCNJ11, KCNJ14, KCNJ2, KCNJ4, KCNJ5, KCNJ5-AS1, KCNJ6, KCNJ8, KCNJ9, KCNK10, KCNK12, KCNK13, KCNK15,
KCNK2, KCNK3, KCNK5, KCNK6, KCNK7, KCNK9, KCNMB3, KCNMB4, KCNN1, KCNN2, KCNN3, KCNN4, KCNQ1, KCNQ2, KCNQ4, KCNS2, KCNS3, KCNT2, KCTD10, KCTD11, KCTD12, KCTD13, KCTD14, KCTD15, KCTD16,
KCTD17, KCTD18, KCTD19, KCTD2, KCTD20, KCTD21, KCTD3, KCTD5, KCTD6, KCTD7, KCTD8, KCTD9, KDELR1, KDELR2, KDELR3, KDF1, KDM1A, KDM1B, KDM2A, KDM2B, KDM3A, KDM3B, KDM4A, KDM4B, KDM4D,
KDM5A, KDM5B, KDM5C, KDM5D, KDM6A, KDM6B, KDM7A, KDM8, KDR, KDSR, KEAP1, KGD4, KHDC1, KHDC4, KHDRBS1, KHDRBS3, KHK, KHNYN, KHSRP, KIAA0040, KIAA0232, KIAA0319, KIAA0319L, KIAA0513, KIAA0586,
KIAA0753, KIAA0825, KIAA0930, KIAA1143, KIAA1191, KIAA1217, KIAA1328, KIAA1549, KIAA1549L, KIAA1586, KIAA1614, KIAA1671, KIAA1755, KIAA1958, KIAA2013, KICS2, KIDINS220, KIF11, KIF12, KIF13A, KIF13B, KIF14, KIF15, KIF16B, KIF17,
KIF18A, KIF18B, KIF19, KIF1A, KIF1B, KIF1C, KIF20A, KIF20B, KIF21A, KIF21B, KIF22, KIF23, KIF26A, KIF26B, KIF27, KIF2A, KIF2C, KIF3A, KIF3B, KIF3C, KIF4A, KIF5A, KIF5B, KIF5C, KIF6,
KIF9, KIFAP3, KIFBP, KIFC1, KIFC2, KIFC3, KIN, KIRREL1, KIRREL2, KIRREL3, KISS1R, KIT, KITLG, KIZ, KL, KLB, KLC1, KLC2, KLC3, KLC4, KLF10, KLF11, KLF13, KLF14, KLF15,
KLF16, KLF2, KLF3, KLF4, KLF5, KLF6, KLF7, KLF8, KLHDC1, KLHDC10, KLHDC2, KLHDC3, KLHDC4, KLHDC8A, KLHDC8B, KLHDC9, KLHL10, KLHL11, KLHL12, KLHL13, KLHL17, KLHL18, KLHL2, KLHL20, KLHL21,
KLHL22, KLHL23, KLHL24, KLHL25, KLHL26, KLHL27, KLHL28, KLHL29, KLHL30, KLHL31, KLHL32, KLHL35, KLHL36, KLHL4, KLHL40, KLHL42, KLHL5, KLHL7, KLHL8, KLHL9, KLK1, KLK10, KLK13, KLK6, KLK8,
KLLN, KLRG1, KLRG2, KMT2A, KMT2B, KMT2C, KMT2D, KMT2E, KMT5A, KMT5B, KMT5C, KNCN, KNDC1, KNL1, KNOP1, KNSTRN, KNTC1, KPNA1, KPNA2, KPNA3, KPNA4, KPNA5, KPNA6, KPNB1, KPTN,
KRABD2, KRABD3, KRABD4, KRABD5, KRAS, KRCC1, KREMEN1, KREMEN2, KRI1, KRIT1, KRR1, KRT10, KRT10-AS1, KRT15, KRT18, KRT19, KRT7, KRT78, KRT8, KRT80, KRT86, KRTAP10-6, KRTAP5-5, KRTCAP2, KRTCAP3,
KRTDAP, KSR1, KSR2, KTN1, KXD1, KYAT1, KYAT3, L1CAM, L2HGDH, L3HYPDH, L3MBTL1, L3MBTL2, LACTB, LACTB2, LAD1, LAG3, LAMA2, LAMA3, LAMA4, LAMA5, LAMB1, LAMB2, LAMC1, LAMC3, LAMP1,
LAMP2, LAMP3, LAMTOR1, LAMTOR2, LAMTOR3, LAMTOR4, LAMTOR5, LANCL1, LANCL2, LANCL3, LAP3, LAPTM4A, LAPTM4B, LARGE1, LARGE2, LARP1, LARP1B, LARP4, LARP4B, LARP6, LARP7, LARS1, LARS2, LAS1L, LASP1,
LAT2, LATS1, LATS2, LBH, LBHD1, LBR, LBX2, LCA5, LCA5L, LCAT, LCMT1, LCMT2, LCN12, LCN8, LCOR, LCORL, LCP1, LCTL, LDAF1, LDB1, LDB2, LDB3, LDHA, LDHAL6B, LDHB,
LDHD, LDLR, LDLRAD1, LDLRAD3, LDLRAD4, LDLRAP1, LDOC1, LEF1, LEMD1, LEMD2, LEMD3, LENEP, LENG1, LENG8, LEO1, LEPR, LEPROT, LEPROTL1, LETM1, LETM2, LETMD1, LFNG, LGALS1, LGALS2, LGALS3,
LGALS3BP, LGALS8, LGALSL, LGI2, LGI3, LGI4, LGMN, LGR4, LGR5, LGR6, LHB, LHFPL1, LHFPL2, LHFPL3, LHFPL4, LHFPL5, LHFPL6, LHPP, LHX1, LHX2, LHX3, LHX4, LHX6, LIAT1, LIFR,
LIG1, LIG3, LIG4, LIMA1, LIMD1, LIMD2, LIMK1, LIMK2, LIMS1, LIMS2, LIN28A, LIN28B, LIN37, LIN52, LIN54, LIN7B, LIN7C, LIN9, LINC03040, LINGO1, LINS1, LIPA, LIPG, LIPT1, LIPT2,
LITAF, LITAFD, LIX1, LIX1L, LKAAEAR1, LLGL1, LLGL2, LLPH, LMAN1, LMAN1L, LMAN2, LMAN2L, LMBR1, LMBR1L, LMBRD1, LMBRD2, LMCD1, LMF1, LMF2, LMLN, LMNA, LMNB1, LMNB2, LMNTD2, LMO1,
LMO2, LMO4, LMO7DN, LMOD1, LMTK1, LMTK2, LMX1B, LNP1, LNPEP, LNPK, LNX1, LNX2, LOC102724159, LOC112694756, LOC441493, LOC645967, LOC730098, LONP1, LONP2, LONRF1, LONRF3, LOX, LOXHD1, LOXL1, LOXL2,
LOXL3, LOXL4, LPAR2, LPAR3, LPAR5, LPCAT1, LPCAT2, LPCAT3, LPCAT4, LPGAT1, LPIN1, LPIN2, LPIN3, LPP, LPXN, LRAT, LRATD1, LRATD2, LRBA, LRCH1, LRCH2, LRCH3, LRCH4, LRCOL1, LRFN3,
LRFN4, LRIF1, LRIG1, LRIG2, LRMDA, LRP1, LRP10, LRP11, LRP12, LRP2, LRP2BP, LRP3, LRP4, LRP5, LRP5L, LRP6, LRP8, LRPAP1, LRPPRC, LRR1, LRRC1, LRRC10B, LRRC14, LRRC14B, LRRC17,
LRRC20, LRRC23, LRRC24, LRRC27, LRRC28, LRRC3, LRRC32, LRRC34, LRRC36, LRRC37A3, LRRC37B, LRRC4, LRRC40, LRRC41, LRRC42, LRRC45, LRRC46, LRRC47, LRRC49, LRRC4B, LRRC4C, LRRC52, LRRC53, LRRC56, LRRC57,
LRRC58, LRRC59, LRRC61, LRRC63, LRRC71, LRRC73, LRRC74B, LRRC75A, LRRC75B, LRRC8A, LRRC8B, LRRC8C, LRRC8D, LRRC8E, LRRC9, LRRCC1, LRRD1, LRRFIP1, LRRFIP2, LRRIQ3, LRRK1, LRRK2, LRRN1, LRRN2, LRRN3,
LRRTM3, LRSAM1, LRTOMT, LRWD1, LSG1, LSM1, LSM10, LSM11, LSM12, LSM14A, LSM14B, LSM2, LSM3, LSM4, LSM5, LSM6, LSM7, LSM8, LSMEM1, LSP1, LSR, LSS, LTA4H, LTAP1, LTB4R,
LTB4R2, LTBP1, LTBP2, LTBP3, LTBP4, LTBR, LTC4S, LTK, LTN1, LTO1, LTV1, LUC7L, LUC7L2, LUC7L3, LURAP1, LURAP1L, LUZP1, LY6D, LY6E, LY6G5C, LY75, LYAR, LYL1, LYNX1, LYPD1,
LYPD3, LYPD5, LYPD6, LYPD6B, LYPLA1, LYPLA2, LYPLAL1, LYRM1, LYRM2, LYRM4, LYRM7, LYRM9, LYSET, LYSMD1, LYSMD2, LYSMD3, LYSMD4, LYST, LYZ, LZIC, LZTFL1, LZTR1, LZTS1, LZTS2, LZTS3,
M6PR, MACF1, MACIR, MACO1, MACROD1, MACROD2, MACROH2A1, MAD1L1, MAD2L1, MAD2L1BP, MAD2L2, MADCAM1, MADD, MAEA, MAEL, MAF, MAF1, MAFA, MAFB, MAFF, MAFG, MAFK, MAGEB18, MAGEB6, MAGED1,
MAGED2, MAGEE1, MAGEE2, MAGEF1, MAGEH1, MAGEL2, MAGI1, MAGI2, MAGI3, MAGIX, MAGOH, MAGOHB, MAIP1, MAK, MAK16, MAL, MAL2, MALL, MALSU1, MALT1, MAMDC4, MAML1, MAML2, MAML3, MAMLD1,
MAMSTR, MAN1A1, MAN1A2, MAN1B1, MAN1C1, MAN2A1, MAN2A2, MAN2B1, MAN2B2, MAN2C1, MANBA, MANBAL, MANEA, MANEAL, MANF, MANSC1, MAOA, MAOB, MAP1A, MAP1B, MAP1LC3A, MAP1LC3B, MAP1LC3B2, MAP1LC3C, MAP1S,
MAP2, MAP2K1, MAP2K2, MAP2K3, MAP2K4, MAP2K5, MAP2K7, MAP3K1, MAP3K10, MAP3K11, MAP3K12, MAP3K13, MAP3K14, MAP3K15, MAP3K2, MAP3K20, MAP3K21, MAP3K3, MAP3K4, MAP3K5, MAP3K6, MAP3K7, MAP3K8, MAP3K9, MAP4,
MAP4K1, MAP4K2, MAP4K3, MAP4K4, MAP4K5, MAP6, MAP6D1, MAP7D1, MAP7D3, MAP9, MAPDA, MAPK1, MAPK10, MAPK11, MAPK12, MAPK14, MAPK15, MAPK1IP1L, MAPK3, MAPK4, MAPK6, MAPK7, MAPK8, MAPK8IP1, MAPK8IP2,
MAPK8IP3, MAPK9, MAPKAP1, MAPKAPK2, MAPKAPK3, MAPKAPK5, MAPKBP1, MAPRE1, MAPRE2, MAPRE3, MAPT, MARCHF10, MARCHF2, MARCHF3, MARCHF4, MARCHF5, MARCHF6, MARCHF7, MARCHF8, MARCHF9, MARCKS, MARCKSL1, MARF1, MARK1, MARK2,
MARK3, MARK4, MARS1, MARS2, MARVELD1, MARVELD2, MARVELD3, MASP2, MAST1, MAST2, MAST3, MAST4, MASTL, MAT1A, MAT2A, MAT2B, MATCAP1, MATCAP2, MATN1, MATN2, MATN3, MATR3, MAU2, MAVS, MAX,
MAZ, MB, MB21D2, MBD1, MBD2, MBD3, MBD3L1, MBD4, MBD5, MBD6, MBIP, MBLAC2, MBNL1, MBNL2, MBNL3, MBOAT1, MBOAT2, MBOAT7, MBP, MBTD1, MBTPS1, MBTPS2, MC1R, MC2R, MC5R,
MCAM, MCAT, MCC, MCCC1, MCCC2, MCEE, MCF2L, MCF2L2, MCFD2, MCIDAS, MCL1, MCM10, MCM2, MCM3, MCM3AP, MCM4, MCM5, MCM6, MCM7, MCM8, MCM9, MCMBP, MCMDC2, MCOLN1, MCOLN2,
MCOLN3, MCPH1, MCRIP1, MCRIP2, MCRS1, MCTP1, MCTS1, MCU, MCUB, MCUR1, MDC1, MDFI, MDFIC, MDGA1, MDH1, MDH1B, MDH2, MDK, MDM2, MDM4, MDN1, MDP1, MDS2, ME1, ME2,
ME3, MEA1, MEAF6, MEAK7, MECOM, MECP2, MECR, MED1, MED10, MED11, MED12, MED12L, MED13, MED13L, MED14, MED15, MED16, MED17, MED18, MED19, MED20, MED21, MED22, MED23, MED24,
MED25, MED26, MED27, MED28, MED29, MED30, MED31, MED4, MED6, MED7, MED8, MED9, MEF2A, MEF2B, MEF2C, MEF2D, MEGF10, MEGF11, MEGF6, MEGF8, MEGF9, MEI1, MEIG1, MEIOSIN, MEIS1,
MEIS2, MEIS3, MELK, MELTF, MEMO1, MEN1, MEOX2, MEPCE, MERTK, MESD, MEST, MET, METAP1, METAP1D, METAP2, METRN, METRNL, METTL1, METTL13, METTL14, METTL15, METTL16, METTL17, METTL18, METTL21A,
METTL22, METTL23, METTL25, METTL25B, METTL26, METTL27, METTL2A, METTL2B, METTL3, METTL4, METTL5, METTL6, METTL8, METTL9, MEX3A, MEX3B, MEX3C, MEX3D, MFAP1, MFAP3, MFAP3L, MFAP4, MFF, MFGE8, MFHAS1,
MFN1, MFN2, MFNG, MFRP, MFSD1, MFSD11, MFSD12, MFSD2A, MFSD6, MFSD8, MGA, MGARP, MGAT1, MGAT2, MGAT3, MGAT4A, MGAT4B, MGAT5, MGAT5B, MGLL, MGME1, MGMT, MGRN1, MGST1, MGST2,
MGST3, MIA3, MIB1, MIB2, MICAL1, MICAL2, MICAL3, MICALL1, MICALL2, MICB, MICOS10, MICOS10-NBL1, MICOS13, MICU1, MICU2, MICU3, MID1, MID1IP1, MID2, MIDEAS, MIDN, MIEF1, MIEF2, MIEN1, MIER1,
MIER2, MIF, MIF4GD, MIGA1, MIGA2, MIIP, MIMS1, MIMS2, MINDY1, MINDY2, MINDY3, MINDY4, MINK1, MINPP1, MIOS, MIPEP, MIR1915HG, MIR9-1HG, MIS12, MIS18A, MIS18BP1, MISFA, MISO1, MISP3, MITD1,
MITF, MIX23, MKI67, MKKS, MKLN1, MKNK1, MKNK2, MKRN1, MKRN2, MKRN3, MLC1, MLEC, MLF1, MLF2, MLH1, MLH3, MLLT1, MLLT10, MLLT3, MLLT6, MLPH, MLST8, MLX, MLXIP, MLXIPL,
MLYCD, MMAB, MMACHC, MMADHC, MMD, MMD2, MMEL1, MMGT1, MMP11, MMP15, MMP16, MMP17, MMP2, MMP23B, MMP24, MMP24OS, MMP28, MMRN2, MMS19, MMS22L, MMUT, MN1, MNAT1, MND1, MNMIP1,
MNS1, MNT, MNX1, MOAP1, MOB1A, MOB1B, MOB3A, MOB3B, MOB3C, MOB4, MOCOS, MOCS1, MOCS2, MOCS3, MOGAT1, MOGS, MOK, MON1A, MON1B, MON2, MORC2, MORC3, MORC4, MORF4L1, MORF4L2,
MORN1, MORN2, MORN3, MORN4, MORN5, MOSPD1, MOSPD2, MOSPD3, MOV10, MOV10L1, MOXD1, MPC1, MPC2, MPDZ, MPG, MPHOSPH10, MPHOSPH6, MPHOSPH8, MPHOSPH9, MPI, MPIG6B, MPLKIP, MPND, MPP1, MPP2,
MPP3, MPPE1, MPPED2, MPRIP, MPST, MPV17, MPV17L, MPV17L2, MPZL1, MRAP, MRAP2, MRAS, MRC2, MRE11, MREG, MRFAP1, MRFAP1L1, MRGBP, MRGPRF, MRI1, MRM1, MRM2, MRM3, MRNIP, MRO,
MROH1, MROH2A, MROH5, MROH6, MROH8, MRPL1, MRPL10, MRPL11, MRPL12, MRPL13, MRPL14, MRPL15, MRPL16, MRPL17, MRPL18, MRPL19, MRPL2, MRPL20, MRPL21, MRPL22, MRPL24, MRPL27, MRPL28, MRPL3, MRPL30,
MRPL32, MRPL33, MRPL34, MRPL35, MRPL36, MRPL38, MRPL39, MRPL4, MRPL40, MRPL41, MRPL43, MRPL44, MRPL45, MRPL46, MRPL47, MRPL48, MRPL49, MRPL50, MRPL51, MRPL52, MRPL53, MRPL54, MRPL55, MRPL57, MRPL58,
MRPL9, MRPS10, MRPS12, MRPS14, MRPS15, MRPS16, MRPS17, MRPS18A, MRPS18B, MRPS18C, MRPS2, MRPS22, MRPS23, MRPS24, MRPS25, MRPS26, MRPS27, MRPS28, MRPS30, MRPS31, MRPS33, MRPS34, MRPS35, MRPS5, MRPS6
